Cell type: CA4_197, allen brain
Species: Homo sapiens
Database: Human Reference Atlas ASCT+B tables
Located in: hippocampal gyrus (formation)
Organ: allen brain
References: Siletti, Kimberly et al. 2022. "Transcriptomic diversity of cell types across the adult human brain." bioRxiv. https://doi.org/10.1101/2022.10.12.511898; https://doi.org/10.1101/2022.10.12.511898

Gene markers (2):
LINC02196, RP11-719N9.1
